Organism: Homo sapiens
Source: ChEA3 tissue library, prostate
Content: genes co-expressed with the factor in samples of this tissue

Co-expressed genes (300):
RP11-500G9.1, IGKV2D-14, RP11-630H24.3, RP11-2G1.3, IGHV3-50, RP11-100N3.2, RP11-463C14.1, RP11-359P18.2, RP11-31A23.1, MTCYBP9, CT476828.15, CT476828.7, CT476828.8, RP11-14J7.1, CT476828.1, CT476828.10, CT476828.12, CT476828.13, CT476828.14, CT476828.16, CT476828.17, CT476828.18, CT476828.19, CT476828.2, CT476828.23,
CT476828.24, CT476828.25, CT476828.3, CT476828.4, CT476828.6, CT476828.9, SSX14P, CTA-125H2.3, RP11-646E18.3, IGLV3-7, RP1-209B9.2, RP11-432M8.3, AL591704.9, RP11-521F1.1, SMCO4P1, REXO1L9P, OR10AK1P, RP11-485B17.12, AC090955.5, RP11-408E5.8, RP5-1012F16.2, RP11-552E4.5, OR8I4P, PLCE1P1, GS1-388B5.8,
CYP3A54P, AL031601.4, RP11-810P12.6, LL22NC03-48A11.14, CTD-2526A2.6, RP11-643N23.1, CST2P1, KRT19P6, RP11-575M4.1, AC087651.1, RP13-359K18.1, RP11-726G23.6, RP11-366N18.2, RP11-993B23.1, HMGN2P22, RP11-73B8.3, RP4-608O15.4, KRTAP19-4, COX6CP8, RP1-37N7.7, RP11-432M8.20, RP11-161P17.2, AC013442.1, COX6B1P7, RP13-77O11.11,
RP11-407A16.8, GU182355.5, RP1-269O5.3, OR5BQ1P, OR10G5P, AC137675.1, GU182353.5, AE000659.41, RP11-651H2.1, RP11-101B14.4, RP11-443C10.3, RPS29P25, RP11-65E10.1, PGBD4P5, RP1-90J4.2, RP11-435O11.5, AC008746.9, RP11-432M8.21, RP11-56L13.6, GPM6BP3, SNRPFP3, PPIAP17, HNRNPDLP1, RP11-390F10.3, RP11-473E1.1,
RP11-561G1.3, RP11-467N20.6, IGLVIV-64, MICG, RP11-693N9.1, RP11-25L5.2, LL22NC03-24A12.8, RP11-716D19.1, RPL22P5, SIGLEC26P, IGHD2-8, AC008641.1, IGKV2D-19, IGLV3-24, RP11-386D6.3, IGKV3D-34, IGKV3OR22-2, SNRPGP7, TRAJ57, AC002523.1, GU182357.6, AC114755.2, TRDJ4, GS1-345D13.1, REXO1L5P,
IGLV3-26, RPL30P1, RP11-536P16.4, RP11-536P16.8, TSPY24P, RP3-378P9.1, IGLVI-20, AC027124.3, AC097463.2, BTBD7P2, RP11-450H5.3, RP11-5K16.3, RP13-77O11.12, RP11-265D19.8, IGKV3-25, AC078974.2, CT47A10, CT47A2, CT47A3, CT47A4, CT47A5, CT47A8, CT47A9, TSPY14P, RP11-366M4.19,
RP11-272G22.1, RP11-366N18.5, SLC25A1P2, RP11-429G17.2, AC006335.10, RP11-299H22.4, RP11-144A16.5, IGHVIII-67-2, AC063956.1, AC063956.2, DEFB114, IGHD2-15, TRMT112P1, RP11-1437A8.2, RPS21P8, CTD-3216D2.4, RP11-44I10.5, MTCYBP6, RP11-19P22.3, IGHD2-2, RP11-390C19.1, RP11-373F14.1, DEFB117, IGHVII-67-1, AC005042.1,
AC006499.9, AC008622.1, AC010518.2, AC011380.1, AC012363.1, AC016734.1, AC018902.1, AC022210.1, AC026449.1, AC055866.1, AC069499.1, AC073130.2, AC104581.1, AC105009.1, AC126407.1, AL049872.1, AL135842.1, AL138751.1, AL158839.1, AL356135.1, AP001888.1, CH17-184J24.2, CR759815.1, CR847794.1, CTD-2057D4.2,
DASS-397D15.5, GU182339.6, GU182343.5, GU182343.7, GU182351.11, GU182351.6, GU182352.6, GU182354.3, GU182354.5, GU182358.3, HLA-N, IGHD1-1, IGHD1-14, IGHD1-20, IGHD1-26, IGHD1-7, IGHD1OR15-1A, IGHD1OR15-1B, IGHD2-21, IGHD3-22, IGHD4-11, IGHD4-17, IGHD4-23, IGHD4-4, IGHD4OR15-4A,
IGHD4OR15-4B, IGHD5-12, IGHD5-18, IGHD5-24, IGHD5-5, IGHD5OR15-5A, IGHD5OR15-5B, IGHD6-13, IGHD6-19, IGHD6-25, IGHD6-6, IGHD7-27, IGHV1OR16-2, IGHVIII-22-2, KRTAP9-11P, NMTRS-TGA3-1, RP1-66C13.2, RP11-145M9.2, RP11-147B8.3, RP11-157B13.10, RP11-23E10.5, RP11-324E6.8, RP11-395E19.5, RP11-467N20.8, RP11-564H18.1,
RP11-586K12.7, RP5-1174J21.1, RP6-166C19.17, RP6-166C19.18, RP6-166C19.20, RP6-166C19.23, TEX28P1, TEX28P2, TRBD1, TRDD1, TRDD2, TRDD3, TRIM60P10Y, WI2-1043J20.1, XXBAC-BCX105G6.11, RP11-295P22.3, CH17-184J24.5, RP6-166C19.12, RP6-166C19.13, RP6-166C19.15, RP6-166C19.19, RP6-166C19.21, RP11-441G8.1, RP6-166C19.16, BRK1P2,
TSPY16P, IGHVIII-25-1, RP1-66C13.1, AC005178.1, VN1R105P, PNPLA4P1, RP11-529J17.5, RP11-782K4.1, MRPS5P3, LCN1P2, IGLJ5, USP9YP24, RP13-34L8.8, MTND3P24, AC006548.26, DEFB113, RP1-107N3.2, ELOCP4, KRT18P53, RP11-139F9.1, RP11-774G5.1, RP11-2P2.1, RP11-12K11.1, RP11-42I10.3, RP11-492L8.1

Transcription factor: BSX (brain specific homeobox)
